Factor: SP140 (SP140 nuclear body protein) (part 3 of 6)
Species: Homo sapiens
Database: GTRD 20.06
Method: at least one ChIP-seq meta-cluster of the factor in the promoter, -1000 to +100 bp from the transcription start site

Bound genes, continued:
TRMT1, NECTIN1-AS1, CGRRF1, CLCNKA, ACTBP14, MYH7, LRRC15, NUDT2, SDCBP2, MT1A, LOC100133316, SERP2, CATSPERD, ASPDH, SAMD14, RELB, ENSG00000214369, MLH1, ENSG00000266885, HOGA1, CBLN2, GFOD1, ORAI1, ENO4, ENSG00000226477,
METAP2, TDRD10, PHAX, DECR2, PRKCQ-AS1, ENPP1, USP16, ZNF433-AS1, ENSG00000254735, ENSG00000259347, METRNL, ENSG00000259354, MIR758, ENSG00000280262, COA3, ENSG00000227195, IDS, AC119677.1, AC097372.1, AC015819.1, CHMP4B, ENSG00000215349, NUDT16-DT, KRT18P18, GRM3,
RAD21L1, NFATC4, PRM1, CCDC28A-AS1, ZNF577, BRF2, PRR5, CACUL1, AP005131.7, ENSG00000231516, SEC31B, DAPK1, LEF1, RPL26P34, RNF10, EHBP1-AS1, IKBKG, SLC5A11, TCTA, RBM20, RRP36, G3BP1, CLASP2, BBLNP1, CYFIP1,
TFAP4, ZNF20, IDH3G, PSMA8, BYSL, DHX34, NUMA1, RNY4P37, ABCA3, TGIF2, RHOF, SLC7A1, CFAP263, CNN1, ENSG00000271482, RFX6, AC100778.3, ZPBP2, MIR5188, ISL1-DT, PLA2G1B, ENSG00000251463, ACAD10, TROAP, LOC647132,
TMEM273, ENSG00000260812, ENSG00000228685, MIR2276, AL021878.2, ENSG00000261582, ENSG00000238168, TMEM196, NIPAL3, PHGDH, MT1X, EBP, ANKLE2, AC015849.3, ADAM30, AC007029.1, PVR, TSC22D4, WDR3, RBM47-AS1, NODAL, IGSF8, RHBDD2, LOC105377205, SERPINA5,
CEMIP, NME5, ZMYND19, MIR30D, CDKL5, ENSG00000278200, ENSG00000255627, ID4, SEMA3F-AS1, MYO18A, BPIFB3, ZFP36, STAT1, RPS15A, PCNP, PFKP, RN7SKP252, LDLRAD3, RFX3, UBR7, ADAMTS15, RFK, ENSG00000261439, NCOA5LP, RIPOR3-AS1,
TMEM225B, ENSG00000273628, TMEM267, ENSG00000229161, HSD17B11, AC009152.1, PIF1, ZNF331, PCLAF, ITPR1-DT, SLC35B4, RAPGEF6, PCBP4, SPAG17, COPS6, KLF1, NAGPA-AS1, NAGK, IQGAP3, DLG5, AC034226.1, TCL1B, AIMP1, LOC124905170, GNA11,
ZAR1L, ENSG00000257078, PIH1D2, TDRKH-AS1, CMC2, ZNF740, NSA2, AC144831.1, ZNF454, ENSG00000257767, INGX, ZNF544, ZNF229, CDA, RPL7AP12, ZNF322, HSPA2, KDM2A, LOC107984948, SPATA8, PLEKHA1, EBPL, PRPSAP2, ENSG00000230022, ENSG00000226074,
DKK2, CHD6, ENSG00000234761, CDC42BPA, SNORA71A, LOC101928733, CAMTA2, RNF17, IKZF3, ENSG00000266155, AC007993.2, SLC13A4, PARP4, MIR4526, RTN2, TP53BP2, PRPF39, GABARAPL3, CBX8, DPP4, TH2LCRR, RAPGEF5, ENSG00000259053, LOC100420930, EFEMP1,
ERH, KIAA0930, ENSG00000234595, PGLYRP3, ENSG00000219681, KRT18P2, ZNF532, ENSG00000257360, LARP6, TAF5L, GOLGA3, LETMD1, LIPC, VSTM4, ENSG00000241439, CYB5R4, ENSG00000275929, ENSG00000227702, ENSG00000269095, CDKN2B, DUSP18, AC005342.1, ZDHHC20P3, KRT8P21, PINK1,
C12orf76, HLCS-AS1, LINC00851, HIPK1-AS1, LGALS3BP, GPR156, CKAP2-DT, ENSG00000266535, KRT72, SEMA5B, GTF2F1, MVB12A, CTBP2P7, ZC3H12D, GNL3LP1, WSCD1, LOC107986400, BNC1, ENSG00000279842, CTNNBIP1, H3C8, LINC00857, TLE2, ENSG00000182347, MTMR2,
CCND3P1, ZNF300, FEN1, DIPK1A, OSBPL10-AS1, AC073263.2, TMEM126B, LARS1, XPOTP1, ENSG00000250031, SEPTIN11, ADAM5, HIP1R, UBA2, ENSG00000274396, ENSG00000280089, ENSG00000270876, SMC1B, DNAH7, PLAU, CCDC88B, AC093802.2, AC134508.1, LMLN, DPP8,
UPK1A, MSANTD4, MRPL3, ENSG00000215572, PRKAG2, UFL1, AC087164.1, AC022150.1, TOMM20, CDC27, ELF4, ENSG00000170919, EIF2AK3-DT, ENSG00000204352, AC015878.2, ERMP1, AP001120.1, GID4, LOC105371279, MPP3, SLC5A5, NRG1-IT1, ZBTB25, AC104129.1, MORN3,
NPHS2, AC025437.5, ENSG00000225975, AC002128.2, NDFIP2, ZNF266, CDC25B, SYNPR, ATP1A2, SPHK1, C1QTNF6, ZFP42, UBE2G2, LINC02022, CHSY1, EPN3, SLC25A14, CXADR, NPC1, ROSSALIND, KIRREL3, LINC02851, FRMD4A, ADAM10, TMEM54,
SP4, TYMSP2, NUP133, MFSD6, AC107072.1, ERCC6L2-AS1, EPS15L1, H2AZ2-DT, EIF3D, PHF21B, UCN3, UBL4A, ANKDD1A, KIAA1958, POMGNT1, AL109954.1, PPP1R8, AC027682.3, ENSG00000230444, PPP4R3B, SP110, EPC1, FOXO3, LOC105369885, BNC2,
ZSWIM5, ZNF250, SLC7A3, IGHD3-9, GAR1-DT, ENSG00000259467, FBXW9, ENSG00000215493, EHD1, TCOF1, NFE2L1-DT, GALR3, ENSG00000258960, AC092675.2, AC104002.3, AC068987.3, SYCE2, MIR1297, RPL23AP89, ENSG00000249819, VPS37B, NMNAT3, SC5D, TFDP1, AC092803.1,
SNAI1, PPP2R2B, KCNK16, LINC00605, SLCO6A1, DHRS7, FBXL5, FBXL20, ENSG00000251405, MLXIP, QNG1, ENSG00000259781, RNU1-151P, ZNF503-AS1, MIR3913-1, JARID2-AS1, MIR4297, TPTE2P7, ENSG00000279114, MAPK7, CYBC1, TTC7A, GNG11, ENSG00000250716, Z93241.1,
MRM2, USP6, HINFP, ENSG00000259164, TRIP10, ENSG00000253379, UHMK1, MTPAP, SNHG16, MIR548AI, SDK2, OSTM1, DNAAF10, AC027575.2, MOB4, PLEKHM3, RNA5SP283, YIPF7, DYRK1A, FAT1, MAPK9, ENSG00000271200, GEMIN8, LRRC75A, ENSG00000267506,
ZNF25-DT, HARS2, AL592464.1, GNPTAB, MANEALP1, PTTG1IP2, SPACA9, LOC646665, ENSG00000270024, LOC101928188, ENSG00000238279, EFCAB14, COA1, SUGT1-DT, AL031665.2, PRKRIP1, FRMPD1, CEMIP2, AL161645.1, TOM1L1, PGLYRP2, FDFT1, ENSG00000275871, AC006547.3, SPARC,
DUSP11, ENSG00000265883, AMD1, ENSG00000280991, CBX6, ECHDC2, LINC00207, ENSG00000254481, SOX6, ITPR1, SLC6A16, TTYH1, AL096828.1, MIDEAS-AS1, ENSG00000215154, NET1, MED9, WDR45B, TFAP2E-AS1, TLL1, TRIM13, ADAR, THAP12P8, CALCR, ENSG00000254553,
FBXO28, CPLANE2, LOC100288001, U73169.1, RAPGEF4-AS1, CEACAM16-AS1, APC, APH1A, SERTAD3, PDHA2, ENSG00000262147, IL6-AS1, DCAF4, RN7SKP76, SGCB, ENSG00000273046, ST7-OT4, HSDL2, DOCK7, INPP5D, PYGO2, PDPN, AC005586.2, PRAC2, C14orf119,
ZNF154, MED13, CNTNAP2, AC023194.3, ENSG00000248873, ERI3-IT1, MTDHP4, POLA2, SH3BGR, ENSG00000254816, ENSG00000267799, SRP54, MRPL12, CRIM1-DT, ENSG00000236442, TBX15, TYRO3, AL355140.1, ENSG00000213391, ENSG00000279557, PUM1, ENSG00000233509, PRSS36, AC115618.1, SPACA7BP,
ELAC1, TMX3, ENSG00000224713, CENPT, TNFSF11, ZNF853, AC233728.1, ENSG00000283511, LIPT2-AS1, HIGD2B, SLC23A1, BLTP1, NR2C2, AC015631.1, SEPTIN12, ISLR2, SPINT1, ENSG00000253606, GRAMD1A, FRG1, SLC11A2, MT1H, ATN1, SNHG29, CSF3R,
ZBTB49, ATAD2, ENSG00000269035, STK10, MLF1, AL049871.1, APLP2, ENSG00000258704, NOS2P1, TECPR1, AL450263.1, CDIP1, ENSG00000258679, ZIC2, NUP210P1, ENSG00000254842, AP001625.2, CHMP2B, AC244517.11, CFAP20, ATP8B4, AC009522.1, RNASE11, ENSG00000238254, CEP120,
SLC47A1, MVP, NUAK1, LINC00654, CCDC162P, MGLL, AC020911.1, ENSG00000224027, FMC1-LUC7L2, DIS3L, PRCPP1, LINC02963, KNTC1, ENSG00000247049, TXNDC15, CYP11B1, GFY, NHSL2, MIR3616, ENSG00000280187, VPS13B, ENSG00000257060, CLDN1, MIR3681HG, UTP15,
TRPM1, ENSG00000264148, RNMT, SERP1, ENSG00000218868, ENSG00000230290, ENSG00000250507, AL356310.1, RSAD1, ZDHHC4, ENSG00000233928, ATG16L1, ENSG00000243024, TFAP2A, PRRG1, XIAPP1, OCEL1, ENSG00000263219, IRGC, SRSF7, RPSAP31, AKAP19, NEK2-DT, RNU1-23P, AP006623.1,
AC130343.2, FAN1, AC084864.1, ENSG00000261072, CIPC, LNX1-AS1, MIR9-3HG, GOLGB1, NQO1-DT, ENSG00000230306, MTG2, NKAIN4, TTC4, SORBS2-AS1, ENSG00000213201, MIR4520-2, RASGRF1, NXPE3, CNOT3, KCNIP1-OT1, MIR6720, VANGL1, RIN2, BCL6B, AC012506.2,
DBT, SLC25A15, DEPDC1-AS1, ENSG00000269711, ENSG00000268729, ENSG00000236153, SLC25A18, RPL7A, CAMK2N2, HORMAD1, GPR61, GALNT11, CSNK1A1P1, TTC19, AC004895.1, ATP2B3, TNFRSF1A, DNAJC5G, RN7SKP172, AHCYP2, TCAF1, ENSG00000255138, AP1AR, ABCG4, E2F4,
DPY30, OR6E1P, SDR42E1P5, FBL, MAGIX, TTTY15, LOC124902815, ZDHHC19, ITPK1, ATP7B, RPS2P10, C4orf36, MIR623, NFRKB, NCR1, SLC22A7, ARMC6, ADAMTS19, LIN54, LOC100287539, DDB2, ZYG11B, ENSG00000213604, NUTF2, ARHGEF2,
ST7-AS1, MFF-DT, ASCC2, ANKS1A, REXO4, ENSG00000280683, NAT9, MEF2D, LOC100506551, LINC02130, ST8SIA5, ZNF33A, EYA2, TDRD1, ENSG00000257954, AL358393.1, AL606970.2, CCDC150, AC133540.1, SH3PXD2B, ENSG00000265041, ARHGAP45, ERC1, PGM2L1, ATPAF1,
CA5B, ENSG00000237530, REN, PRPF40B, ENSG00000254182, CCDC102B, BICDL2, NEURL1, AP001412.1, AC246787.2, PHF20L1, AC005726.1, ZNF518A, ZNF529, HDAC6, BRAFP1, AP000915.2, CROCC2, STEAP3-AS1, CDC14B, IQSEC1, ITSN2, SP140, ENSG00000280363, LTO1,
UBE2J2, SNORA50B, INVS, GTSF1, TP53INP2, PGD, ENSG00000267592, ENSG00000251357, ESYT1, MIR6842, CREG1, LSS, CEP15, KCNQ3, ENSG00000233480, NAA10, B4GALT7, XPNPEP1, ENSG00000228265, AC007608.2, PEX11G, PAQR9-AS1, ENSG00000232369, HELB, ENSG00000232057,
ENSG00000271138, FOXK1, ENSG00000229409, LEMD1, ZNF641, SLC29A3, HMGN1P17, SPATS2L, ENSG00000262708, SERPINB5, DNMT3A, ADAM2, NGRNP4, LINC01162, KLHL3, BECN1, ENSG00000213060, ZNF792, MIR4515, POU2AF1, AC068987.2, RAB4B, MME, ZNF571, ARMC3,
ZHX1-C8orf76, ENSG00000270814, AP1M2, XIAPP3, ANKS6, RPL7AP8, ACIN1, ENSG00000271495, BRCA2, HOXD3, SERINC5, AL136181.1, SLC5A3, ARMC8, AC112219.2, ENSG00000277994, CCT8, ENSG00000271991, CNDP1, RPS9, CCDC13-AS1, NDUFB5, HDAC3, MIR208A, TAF1L,
RNA5SP132, ZFP28, ENSG00000267581, COG1, PDZD2, MIR3934, CFAP100-DT, TOMM22, ZBTB14, FLAD1, STRN3, INMT-MINDY4, KRT18P12, AC024257.5, GSG1L, BHLHE40-AS1, GPR15LG, ENSG00000215478, FOXQ1, ENSG00000279713, KRABD3, TRABD, H3C1, NUP188, ENSG00000222005,
TEX14, AC068205.2, MIR6745, AC011899.3, AP001160.2, DVL1, GLCCI1, CYP2E1, LINC00297, NDEL1, RAC1, HSF4, ENSG00000271949, ENSG00000267748, ENSG00000213926, DRC3, MDP1, SCRIB, DHDH, ENSG00000226142, MGAT4C, ENSG00000261130, TM6SF2, AC079174.1, QKI,
AC027279.2, RSPH1, SCN9A, ENSG00000166984, LINC01356, ENSG00000227141, COG2, ECD, MED19, FSD1, MIR4795, PRMT7, PANK2, ENSG00000224535, PRDX4, AC024592.1, GLMN, SLC13A5, ELOA, ENSG00000251107, AL713965.1, CYP11A1, DCDC2, ENSG00000177418, MFAP3,
ENSG00000268230, RAB21, ENSG00000224167, RNU6-9, HDC, KANK1, MIPOL1, PDCD11, RPL12P10, ITM2C, TCF20, YTHDF3, NACA4P, AIRIM, NEURL1-AS1, LYPD5, FOXRED1, RASGRP2, ZNF99, ENSG00000223672, TMEM82, ERICH1, TEX12, AC026803.2, MYG1,
AC022146.2, ZNF770, PCNX4, ZNF235, NECTIN1, DDA1, PCDHGB2, IL40, CSMD1, ENSG00000259338, LINC01968, ANKRD54, ECI2-DT, DRG2, PPP1R42, ICAM3, CDC42EP1, CETP, CLTA, TEX35, SEMA6A, ZNF527, CYP26B1, PIWIL4, PPP4R1,
PAXBP1-AS1, FBXL17, ARFIP1, AC010538.1, LOC401957, PSMD6, LRRC37A16P, ENSG00000275630, ENSG00000233827, MTMR4, OTX2-AS1, LINC01132, STXBP4, ENSG00000235009, ENSG00000269019, ENSG00000226954, GARRE1, GLRA3, SF3B4, TBC1D5, RPL12P37, AL356740.1, AL160035.1, DNAAF19, PXK,
DNAL1, EIF2B1, FAM221B, DNAH14, LINC02517, ENSG00000253541, ZNF765, TTBK2, AL583859.1, NOM1, WNT10A, LINC02900, ENSG00000267661, MSI2, MID2, RNF180, DDX19A, ENSG00000176124, NUCLEOLIN, MKS1, LOC124900192, GAL3ST4, ENSG00000259581, ENSG00000214796, RAB23,
ENSG00000224640, ZSCAN5A, SCN2B, GREM2, PDCD2P1, RPS5, IZUMO4, PHF6, AFAP1, NCAM1, LIPE, ENSG00000234043, ENSG00000224003, FAM111A-DT, MCAM, ENSG00000223475, MFF, FRMD5, ENSG00000218676, CCDC136, CD82-AS1, ZNF619, DOHH, P3R3URF-PIK3R3, EPHA5-AS1,
PWWP2A, RIC8B, CROCCP1, SEC24B, ENSG00000264663, PIK3CA, APOLTP, LOC105371240, EFTUD2, AP003119.3, HID1, GDPGP1, ENSG00000263017, ENSG00000223734, KHDRBS3, MISP3, LOC100419977, THAP12, RHEB, ENSG00000274775, IGHD3-10, ABLIM3, ENSG00000273291, TMEM33, SNORD115-18,
CTPS2, METTL17, ENSG00000182625, AC012485.1, MIR5695, ORC3, ENSG00000241411, PRORSD1P, CIRSR, EEF1E1, RAB4A, ANKK1, LINC01168, PPP1R7, ENSG00000271784, KRT8, CROCCP2, MIR3183, TMEM151B, SNORD115-37, AL391421.1, ENSG00000227508, SLC22A23, LINC00689, SETBP1-DT,
LIMCH1, LINC00261, PHF8, CCDC60, LINC02128, CRAMP1, ENSG00000255606, SLC9A8, NEXN, ENSG00000227175, EEPD1, ENSG00000250705, DYSF, ENSG00000199523, ENSG00000249743, SMPD2, C11orf87, EXOC1, ALPG, NOXO1, ZNF536, RALB, ENSG00000261635, ENSG00000256790, RBM7,
LTF, ATP6V1G1P2, NIPAL4, SAXO4, AL355994.3, KDM5C, ARL5AP3, STAG3L4, BMP2K-DT, ENSG00000267779, ABITRAM, ENSG00000218586, GFRA3, GASK1A, OPN3, PSMC3IP, PTGES3P4, TFB2MP1, ENSG00000267717, KILH, SET, HSBP1, TMEM123, MYRF-AS1, SYNPO2L,
RNF215, ENSG00000251433, VAPA, AC079305.3, AC026495.1, ENSG00000237363, FANCL, SEH1L, ARHGEF39, ABLIM1, CDH23, FBN2, HSBP1L1, GARNL3, ENSG00000223986, TMEM18, LINC02961, CLCN5, KRTDAP, MCCC1, ENSG00000258256, SMPD4BP, ENTPD6, ZSCAN16-AS1, ENSG00000237380,
NFKBIB, LOC124903567, LEMD2, CYB5A, BNIP2, ENSG00000277357, GEMIN5, EXOSC1, SHD, KLHL31, TMEM232, ATG7, ENSG00000236540, XRCC5, ACAD9, CASKIN2, MRPS31, AP002761.4, LINC00454, ENSG00000213770, WDR70P1, EOLA1, LINC01254, ENSG00000267594, PLEKHA8P1,
ENSG00000238188, ENSG00000215871, KCNC2, AC007656.2, MIR744, ENSG00000234169, CPM, SLIT2, MIR3944, ENSG00000223749, RPH3AL, ENSG00000277119, TCF12, USP15, CACNB4, AC034206.1, TRIM61, AC008878.3, MEF2C-AS2, AC008569.2, ENSG00000227775, AC008655.1, RNU4-50P, EPHB6, AC092811.1,
TAFAZZIN, TNNI1, INPP5A, BDP1, HSPA8, RPH3A, RPS3, LRRC52, AL121985.1, SUN5, MAGEE2, ZNF141, SLC11A1, CEBPB-AS1, FAXC, DSCAM, CRYL1, PUDP, VSNL1, DIAPH3, CABYR, EYA3, CHIT1, AC008592.4, PCTP,
ALKBH4, ENSG00000251333, TSPY14P, MTRF1, CXCL2, ST3GAL2, ENSG00000224418, KCTD16, RNVU1-21, SLC17A7, MIR6719, UBBP4, LINC01036, ENSG00000178882, RMND1, H4C6, ENSG00000266904, CFAP44, ISY1, SEPTIN4-AS1, PRDM1, ENSG00000213197, RIC3-DT, MESD, ST7L,
LMO3, ROBO2, CERS4, SHKBP1, ITGB1BP1, LONRF1, SCN7A, FOXG1, GTF3C2-AS1, RIMBP2, CEP83, TTC16, LIMD2, LINC00487, ENSG00000137843, GSTP1, MROH7, SYT7, ENSG00000270705, ZFHX3, FAM133B, ENSG00000228420, ENSG00000213073, C18orf32, AC078802.1,
CRYZL2P-SEC16B, TOR1B, HOXB-AS3, TMEM185A, AP1S2, ENSG00000231909, NMNAT1, ABCB8, TNRC6A, GJA3, DHODH, ENSG00000226856, LINC01376, DNMT1, PRSS46P, IL1R1, TRIP12, IMMT, BPHL, SLC25A16, PIGK, ENSG00000235912, ENSG00000272446, ADCY1, GLE1,
AC006065.4, SOD3, SLC4A5, CAPG, RNF123, SMCHD1, MMP14, ISCA1, CAPN14, RNA5SP190, IARS1, IL36R, TIPE1, ME3, AC092295.1, PLK1, ENSG00000266050, GNAQ, SPA17, NOX4, AC073912.2, PTPRU, COX4I1, ENSG00000251209, EFR3B,
DOCK6, AC015563.2, RANGAP1, MECR, NDUFB6, ATXN2L, NCR3LG1, RGS3, GJD2-DT, NEIL3, ENSG00000236580, SLC27A3, GALNT10, PEX5L, MCM2, CNTLN, CCDC138, SEC24C, ENSG00000264845, WDR59, TRPV1, ANKRD30A, GATC, DCTN3, BTG2-DT,
MIR4266, NCOA5, TCP11L2, STARD10, RASSF8, ATG5, ENSG00000216425, ENSG00000269540, MRS2P1, ATG14, DBF4, PCNT, TNR, ENSG00000239944, SLC66A2, AL157414.2, ZNF488, METTL15, LYRM1, MIR3147HG, SAMD4A, MIR124-1HG, CIB4, AC113398.2, TRIM35,
SLC47A1P1, TMEM255B, TTC12-DT, ENSG00000239911, UCK2, DOC2A, ENSG00000225117, CSNK1E, SARS1, KIF20A, MROH2A, PROCR, ABCD4, LOC124904522, ENSG00000237645, SUGP2, AC125807.2, RNF32, SHANK2-AS3, CSNK1G2, UBTF, NEMP2, PDLIM2, SND1, AC004771.2,
ENSG00000261459, ANXA2, AC104123.1, SLC22A14, MKRN2, TMEM45A, ENSG00000230415, AMN1-AS1, GCKR, C16orf89, ENSG00000262560, FRRS1L, ZNF483, CLP1, IGFBP1, ARG2, DYRK1B, ST13, AC040169.3, C8orf82, LILRB3, MT1B, LOC100130357, C11orf91, RUNDC3A,
RFX4, CPT1A, TUBA4B, MAF, BANF1, LINC01743, ENSG00000268379, ENSG00000218980, KRT18P41, TREX1, RBFOX1, ETV5-AS1, IRAG1, LOC105372165, MPHOSPH10, ENSG00000120709, LGALS4, NCOA4, Z93930.2, NIPSNAP3A, ARF1, SEPTIN4, PRAF2, SMAP2, XPO7,
ENSG00000237540, IFRD2, ASTN2, SCGB2A1, ENSG00000256343, FAM193A, FKBP3, IP6K1, LINC02532, ENSG00000267384, KLHDC10, ENSG00000251548, ENSG00000249898, ZBTB18, MFNG, ECSIT, OLA1, MRPL48, CT62, CDK5RAP1, DENND4B, ENSG00000283328, FGD1, AC039056.2, DIP2A,
TMEM184B, MKRN1, PCNX4-DT, ATP5IF1, TSPYL5, DMRT1, FTCD, NUP50-DT, ACP7, NCALD, BOC, FAM199X, MINDY1, ENSG00000228174, CPA1, SAMD11P1, CHCT1, TAF1C, CHURC1-FNTB, AP002770.1, SECISBP2, RCSD1, AC026191.1, SIM2, ENSG00000248621,
QDPR, SIRT7, DCP1B, S100P, TAGAP-AS1, SLC6A15, PBX3, THBS4-AS1, LEP, RTP1, NOP10, IQGAP1, PPP2R5D, ENSG00000272297, AC243547.2, TTC36-AS1, TENT5C, LINC00662, LMF1, LINC01785, THAP3P1, PKP2, GSN, AL049836.2, GS1-24F4.2,
SRPRB, MAPK3, CWH43, TRMT1L, ENSG00000226400, ENSG00000197182, TMC6, AL136360.2, LMOD1, ENSG00000213159, ENSG00000230097, UBE2C, STRAP, ENSG00000271404, CDK5RAP2, ZBTB34, RPL4, AC018558.2, ARHGAP19, HOXC6, ENSG00000236533, TUFMP1, LOC284788, RBM26-AS1, RNF138P2,
ENSG00000225275, KIFC3, SNORC, PFN4, RPL36P6, ENSG00000267174, SLC35B1, TIGD4, BRINP3, ENSG00000280247, MYCBP2-AS1, LOC101928335, EEF1A1, DNAJC3-DT, ENSG00000226745, OR4S1, KRT8P18, ENSG00000259349, ENSG00000225302, ENSG00000177447, KRT18P13, LINC00485, ZSCAN18, GTF2IRD1, NAP1L4,
HNF4A, PACSIN1, ENSG00000280231, SRPK2P1, RABAC1, LOC100419293, CSPP1, AC004584.3, ENSG00000251593, ENSG00000273137, ZNF782, ENSG00000257985, ZNF383, LOC101929305, UNKL, ALPK3, PDE7B-AS1, LRRFIP2, DNAJC3, RNU6-1051P, MIR616, GLUD1P3, ENSG00000216439, ENSG00000232104, HSPA6,
COMMD2, LINC01484, ZC3H12A, NTAQ1, COPS7B, ENSG00000188828, TSLIG3C, HNRNPA3, SRGAP2, SPAG4, SH3BP1, ZNF606-AS1, ENSG00000259155, ENSG00000258402, ANKRD34C-AS1, SEPTIN9, ADAM3A, DPP6, SATB2-AS1, ENSG00000234108, MTCL2, LAMB1, EED, RUBCNL, RCVRN,
MAP1LC3B2, RBAK, SFXN5, LYRM9, AC005225.2, NADSYN1, MIDEAS, AC242426.2, GLYR1, KMT2E, NUCB2, ENSG00000248491, LOC124902568, ENSG00000228816, NAP1L2, ZNF888, ENG, LSM8, ZC3H4, GGA1, AC017053.1, SEMA6D, ENSG00000226967, ZMAT3, SST,
AC074194.1, ENSG00000261202, CRYGN, NDUFA6, PPP2R5C, ADK, MIR6801, AL807752.2, ENSG00000237897, FAM234A, ZFYVE19, GREB1, SCLY, ENSG00000250349, CCDC194, GSDMA, FGD5, AMPH, C1orf216, NANOS1, MTX2, LRAT, EOLA1-DT, ENSG00000268992, MYO1C,
NGF, AC007881.3, CATSPERT, ENSG00000233347, ENSG00000258311, NARS2, ZBTB11-AS1, ENSG00000260526, FKBP5, SMAD4, ZNF200, CHCHD2P1, OR8H2, CPNE3, CASKIN1, DAZAP1, ENSG00000255725, ENSG00000196951, PALM2, MYL12-AS1, AC010487.3, ZDHHC5, RTRAF, SMIM26, AL390866.1,
PRRX1, ENSG00000224897, FBF1, LARP7P4, ANGEL2, DNAH12, ENSG00000205794, TRPC7-AS1, ENSG00000240875, RN7SL850P, XRRA1, ASPSCR1, CCNP, KRT3, ENSG00000260213, PITPNC1, LAT, ENSG00000278451, THAP12P3, USP42, ENSG00000258957, RNU6-859P, MUC3A, SDHA, ST6GALNAC6,
SH2D3C, LINC01140, PROM1, SLC6A2, DET1, LRRC78P, STXBP5, IFT43, AC097639.1, WDR17, SLC37A2, ENSG00000272277, LMO7-AS1, EXOC3L4, PRUNE2, NPAP1P6, ENSG00000228804, ETV1, AC126696.1, HTATIP2, EIF4ENIF1, LRSAM1, RPS4X, ENSG00000185031, SMNDC1,
PIGUP1, RGL1, IGF2BP2-AS1, LINC02594, MEOX2, RN7SL159P, MOCS2, TRAF2, RO60, ENSG00000248101, SMC3, NOTUM, LINC01508, SHPRH, SPCS2, CENPH, DDX43P3, AL390816.2, ENSG00000268267, ZMYND10, RHOA, RAB25, PLCB4, ATP6AP1, WHRN,
ENSG00000258802, GLI1, SHCBP1, IFT20, ENSG00000235432, CDIPT, LAMA3, MIGA1, PICALM, LMCD1, RPS6P1, IGHD1-7, FAM180A, NKX6-3, HIPK1, CSNK1A1, ATP8B1-AS1, GRIP2, FNDC1-IT1, TMX2-CTNND1, ANKRD13D, PMEL, MSANTD2P1, AC092944.1, ENSG00000233711,
TTI1, ENSG00000279539, CTSL3P, PES1, MRPL33, AC113194.1, LOC100128833, MBD2, H2BC26, ENSG00000229204, HOOK1, SLC39A14, LINC01485, UBALD2, SUGT1P4-STRA6LP, AC005703.4, ENSG00000223539, LATS2, TSPAN19, ENSG00000279686, ENSG00000258595, AC090115.1, CCN3, HFM1, PCDHGB5,
ENSG00000231525, ENSG00000219928, EIF3H, CGREF1, ENSG00000233966, SLC15A1, ENSG00000260837, SPTBN1, ENSG00000198788, ALOX15, AL353801.3, CARS1, HAUS4, TTLL4, POU6F2, PIGP, PIWIL2, MRPL22, AC021087.4, CIMIP2A, ELP3, ENSG00000259144, LINC01044, PRKY, LINC02037,
TRIP11, WDR91, AASS, RNU1-103P, LCT-AS1, PTER, MRPS35, ERG28, KPNA2, MTDHP3, ENSG00000225442, ENSG00000238045, RNA5SP296, FOXN3, AC010997.3, LINC01972, SDK1, RNU6-1, MAPRE2, ENSG00000242136, SGO2, DDRGK1, WWTR1, ENSG00000279269, OOEP-AS1,
KYAT1, AC093702.1, ZMIZ1, ZMAT5, LRR1, SPX, ZNF818P, CA9, SNORA71E, CHCHD6, SLMAP, ZNF133, TXNL4B, MRPL14, ENSG00000249967, HOXD12, SUPT5H, SUPT20H, QTGAL, ENSG00000279063, DGUOK-AS1, OTX1, NLGN4X, LRRC40, PNMT,
MRPS15, COX20, PIK3R6, NFASC, PLK4, MTNR1B, ATP9B, RNF150, CCNL2, HOXD8, CELF5, RSPH6A, AKAP10, KIF18A, ABCC10, NLN, ERI2, NR4A3, AGAP1, ENSG00000224653, AC099786.3, CMTM1, WHAMM, NKIRAS2, LRP4,
RPL13P10, CCDC33, BEND5, ANTXRL, PPFIBP2, CEP68, AC005828.4, WDR82, TMEM120B, AC007292.3, CTSF, MRFAP1L2, ABCD1, FILIP1L, ENSG00000257355, SRPX, ENSG00000260537, CRYAB, BEST2, CLN8, UFSP1, NFKB1, PTMA, PNLDC1, AC012560.1,
RNF182, ENSG00000230997, MIR323B, CYRIA, HAS3, PCSK6, IL7, ENSG00000203363, TNRC6C, FUZ, AC233701.1, LINC00964, ENSG00000269533, LPO, ENSG00000253329, NT5C2, U62631.1, LHFPL4, LOC100419624, PAK1IP1, ENSG00000227376, TRMT5, LRRC37B, NR2F2-AS1, U62317.2,
ADNP, CACNB1, CDK5R1, PHOSPHO2, TESPA1, BCL2L12, SSU72P1, ARSG, ZNF709, ENSG00000265428, MIX23, AL359710.1, PIPOX, ENSG00000230204, ENSG00000225879, CCDC66, SPOCK2, AC010542.5, TECR, CRYGD, CAPN3, ADCY4, ATP11A, CDK17, DCLRE1A,
MOGS, ENSG00000240002, ATP5F1A, R3HCC1, NDUFA3, ITGA5, ENSG00000273155, LHX1, HNRNPM, ARHGAP19-SLIT1, AL160411.1, AC073508.3, IRS1, ENSG00000227838, PART1, DICER1-AS1, ARHGAP36, LTK, NFATC1, MCM3AP, RNF207, IRF2, ENSG00000234518, ERAP1, PGP,
GRWD1, NUP210L, LOC105374768, AC009407.1, ACTG2, GPM6B, RNF216P1, NPRL3, MXRA5, PYY2, BCL6, ENSG00000269547, ENSG00000257199, XRCC4, AC010325.2, SACM1L, FTCDNL1, LEFTY1, ISLR, RPS14, AC044802.2, P3H2-AS1, GNE, MIR4540, OST4,
ZYX, STUM, KMT2C, ENSG00000271028, RPL13P5, PRR23E, PON3, NOL4, BX640514.1, WDR90, KRT18, ENSG00000279971, ENSG00000213078, PIK3C2B, SLC45A2, AC015468.3, TTC7B, LOC100422267, GTF2B, FGF14, MIR4734, TULP4, ENSG00000231770, PLPP1, OAZ1,
GALK1, ENSG00000233891, PSMC1, ENSG00000229388, MYH7B, ADAT2, DHPS, ENSG00000226028, LINC00933, PPP1R2C, CRYZL1, ENSG00000213513, WDR87BP, LINC00676, Z83851.1, ENSG00000224080, ZMYM3, TNRC6B, MTCP1, ENSG00000213177, ENSG00000235672, ENSG00000227313, ARRDC3, ENSG00000275646, POC5,
ENSG00000268061, ZPLD2P, ENSG00000236957, ADAMTS12, AL354707.1, CYP17A1, AC084211.1, CARD8, FBXL18, HR, SNHG31, LOC100422622, ZBED8, ERBB4, ELOF1, NRXN3, ARHGAP29-AS1, AC055717.2, FAM111A, SF1, AC104984.1, H2AC7, GIPR, EXTL1, DTWD1,
ECRG4, SLIRP-OT1, TLN1, AC009088.1, RPS2P37, ENSG00000213790, IWS1, NXN, USP11, SELENOW, KLC4, HOTAIRM1, ANXA11, CFAP276, RNA5SP207, ISG20, ENSG00000227968, ENSG00000256176, MATN1, ZBTB11, EMC3, PEX3, NT5M, SNX15, ZNF385B,
ANO9, SAFB2, ATL1, MBTD1, MYO16, ENSG00000250711, ZIK1, DCAF13, MORF4L1, ZNF850, RELL2, PARP1P1, LINC02868, DDI2, RB1, CTRC, SNF8, OGFOD1, HOXD11, SLC5A6, DSCR10, PAX9, COX6C, DEGS1, ERCC2,
DCAF8, NR5A2, ENSG00000270666, ALDH3B1, ENSG00000228525, SUSD4, KLHDC8A, MANF, NMT1, AGPAT3, JOSD1, NALF1, RNA5SP393, MICAL2, RANBP9, HAO2, PKD1L1, GPR157, APEX1, DAZAP2, STMP1, AC006441.3, AC005606.1, ECSCR, LOC124905176,
DLGAP2, MIR4433B, AKR1A1, PHC2, FARS2, AC005394.1, LBX2, ADGB, GUCY1A2, LOC105370802, AC127496.4, ENSG00000203414, COPB1, ENSG00000263125, CLEC16A, SYCE1L, TGDS, MLPH, CFAP210, ENSG00000213560, ENSG00000225008, ZNF791, ZBTB24, RWDD4, TAF8,
TRIM62, LCA5L, P2RX5-TAX1BP3, LRIG3-DT, RHOXF1P2, KIF12, GTPBP3, TBC1D23, ENSG00000279363, SPAG1, LASP1, ENSG00000250962, UBE2E2, SPPL3, HMX2, PRCP, CORO7, FBXL8, RPL17P46, HMGN5, AP003680.1, DMTN, ENSG00000261333, TEDC2, ICE2,
RNA5SP45, FNDC5, SLC25A33, MSI2-AS1, FAM24B, AC068205.1, AC128687.2, EFCAB6-DT, PODNL1, RPL23A, RNU6-1236P, CDK10, LOC124907890, RWDD1, LEPROTL1, CCT6P1, CTAGE13P, NANS, LOC124902769, ENSG00000230865, C3orf22, AL445288.1, CITED4, GAS7, DENND3-AS1,
MISP, RGS12, ZBTB1, EDNRB, BUD13-DT, NPLOC4, SPR, ENSG00000235594, ENSG00000254725, LINC01233, PARL, IGLV4-69, ENSG00000228044, PCDH1, LINC01524, ENSG00000280449, PARP1, ENSG00000261227, HRK, RC3H2, NMNAT2, ZNF692, PET100, AC011479.2, ENSG00000227540,
ACOT11, SAXO1, RNF144B, UBE2D2, TPRG1LP1, SNRPA, ENSG00000218617, RFESD, ULBP2, AC104985.1, INTS15, ENSG00000279609, ZNF566-AS1, LDB3, BIRC5, RGS19, MICAL1, TTC28-AS1, CARD14, PIGW, ENSG00000231424, ENSG00000217447, ADGRL1-AS1, L3MBTL4, SLC38A4-AS1
